WAY-389562
Homo sapiens, Probes & Drugs

Targets (4):
- ALOX15 (arachidonate 15-lipoxygenase): biochemical pActivity 5.8
- FTL (ferritin light chain): biochemical pActivity 4.5
- HSD17B10 (hydroxysteroid 17-beta dehydrogenase 10): biochemical pActivity 4.6
- MAPK1 (mitogen-activated protein kinase 1): biochemical pActivity 4.5
